Organism: Homo sapiens
Source: miEAA, miRTarBase mature

microRNAs (1):
- hsa-miR-335-5p

microRNA set: AMT
